# heme biosynthetic process

Organism: Bos taurus
Source: Gene Ontology annotations
Aspect: biological process
Evidence codes: IBA biological aspect of ancestor; IEA electronic annotation; ISS sequence or structural similarity

The chemical reactions and pathways resulting in the formation of heme, any compound of iron complexed in a porphyrin (tetrapyrrole) ring, from less complex precursors.

Genes annotated directly (13):
- ABCB10 (ATP binding cassette subfamily B member 10): involved in, IEA
- ALAD (aminolevulinate dehydratase): involved in, ISS; IBA; IEA
- ALAS1 (5'-aminolevulinate synthase 1): involved in, IBA
- ALAS2 (5'-aminolevulinate synthase 2): involved in, IBA
- ATP5IF1 (ATP synthase inhibitory factor subunit 1): involved in, ISS; IBA
- COX10 (cytochrome c oxidase assembly factor heme A:farnesyltransferase COX10): involved in, IEA
- CPOX (coproporphyrinogen oxidase): involved in, IBA; IEA
- FECH (ferrochelatase): involved in, IEA; ISS; IBA
- FLVCR1 (FLVCR choline and heme transporter 1): involved in, IEA
- HMBS (hydroxymethylbilane synthase): involved in, IBA; IEA
- PGRMC1 (progesterone receptor membrane component 1): involved in, IEA; ISS
- PPOX (protoporphyrinogen oxidase): involved in, IBA; IEA
- TMEM14C (transmembrane protein 14C): involved in, IBA

Further genes annotated to more specific terms (3):
COX15, UROD, UROS

Identifier: GO:0006783
Synonyms: haem biosynthesis; haem biosynthetic process; heme anabolism; heme biosynthesis; heme formation; heme synthesis
Parent terms: is a porphyrin-containing compound biosynthetic process; is a heme metabolic process; is a pigment biosynthetic process
Child terms with annotated genes: heme A biosynthetic process (7); heme B biosynthetic process (7)
